Increased Susceptibility To Colitis Induced Morbidity/Mortality MP:0013298
Mus musculus, Enrichr library MGI Mammalian Phenotype Level 4 2024

Set type: genes associated with a phenotype
Resource: http://www.informatics.jax.org/

Genes (16):
- Muc13 (mucin 13, epithelial transmembrane)
- Mir139 (microRNA 139)
- Camk2g (calcium/calmodulin-dependent protein kinase II gamma)
- Rnf186 (ring finger protein 186)
- Myo1d (myosin ID)
- Tlr5 (toll-like receptor 5)
- Gpa33 (glycoprotein A33 transmembrane)
- Fem1a (fem 1 homolog a)
- Zranb1 (zinc finger, RAN-binding domain containing 1)
- Pls1 (plastin 1 (I-isoform))
- Adamdec1 (ADAM-like, decysin 1)
- Tmem258 (transmembrane protein 258)
- Lypd8 (LY6/PLAUR domain containing 8)
- Fam3d (FAM3 metabolism regulating signaling molecule D)
- Scgn (secretagogin, EF-hand calcium binding protein)
- St6galnac1 (ST6 (alpha-N-acetyl-neuraminyl-2,3-beta-galactosyl-1,3)-N-acetylgalactosaminide alpha-2,6-sialyltransferase 1)
